microRNA set: negative regulation of GTP binding (GO:1904425)
Species: Homo sapiens
Database: miEAA, GO Annotations indirect mature

microRNAs (3):
- hsa-miR-124-3p
- hsa-miR-196a-5p
- hsa-miR-98-5p
